Organism: Homo sapiens
Source: Orphanet rare diseases and associated genes

Associated genes (2):
- COL1A2 (collagen type I alpha 2 chain): disease-causing germline mutation(s), PMID:23692737
- COL1A1 (collagen type I alpha 1 chain): disease-causing germline mutation(s), PMID:15728585 PMID:23692737 PMID:25674388

Disease: Ehlers-Danlos/osteogenesis imperfecta syndrome
A rare systemic disease characterized by the association of the features of Ehlers-Danlos syndrome with those of osteogenesis imperfecta. Predominant clinical manifestations include generalized joint hypermobility and dislocations, skin hyperextensibility and/or translucency, easy bruising, and invariable association with mild signs of osteogenesis imperfecta, including short stature, blue sclera, and osteopenia or fractures.
Identifier: ORPHA:230857
Parent terms: is a Primary bone dysplasia with decreased bone density; is a Rare developmental defect with skin/mucosae involvement; is a Rare developmental defect with connective tissue involvement; is a Genetic dermis elastic tissue disorder; is a Rare hereditary connective tissue disease; is a Rare systemic disease
